Organism: Homo sapiens
Source: Enrichr library Rummagene transcription factors
Set type: gene sets mined from supplementary tables of open-access papers
Resource: https://rummagene.com/

Genes (24):
- ARID3C (AT-rich interaction domain 3C)
- BZW1 (basic leucine zipper and W2 domains 1)
- CBS (cystathionine beta-synthase)
- CES4A (carboxylesterase 4A)
- DYNC1I2 (dynein cytoplasmic 1 intermediate chain 2)
- EIF1AX (eukaryotic translation initiation factor 1A X-linked)
- EIF1AY (eukaryotic translation initiation factor 1A Y-linked)
- GCLC (glutamate-cysteine ligase catalytic subunit)
- HCRTR2 (hypocretin receptor 2)
- HNRNPF (heterogeneous nuclear ribonucleoprotein F)
- MNAT1 (MNAT1 component of CDK activating kinase)
- MYO1E (myosin IE)
- OTUD6B (OTU deubiquitinase 6B)
- PIGC (phosphatidylinositol glycan anchor biosynthesis class C)
- PLA2R1 (phospholipase A2 receptor 1)
- PPP4R4 (protein phosphatase 4 regulatory subunit 4)
- PRKRA (protein activator of interferon induced protein kinase EIF2AK2)
- PUS7 (pseudouridine synthase 7)
- SENP2 (SUMO specific peptidase 2)
- SIRT1 (sirtuin 1)
- TASOR2 (transcription activation suppressor family member 2)
- TBC1D31 (TBC1 domain family member 31)
- TRIM59 (tripartite motif containing 59)
- UTP25 (UTP25 small subunit processome component)

Gene list: PMC10363146-41598 2023 38681 MOESM1 ESM.pdf-500-EBF3 EBF3
Study: PMC10363146
